# biotin binding

Organism: Escherichia coli K-12
Source: Gene Ontology annotations
Aspect: molecular function
Evidence codes: IDA direct assay; IMP mutant phenotype

Binding to biotin (cis-tetrahydro-2-oxothieno(3,4-d)imidazoline-4-valeric acid), the (+) enantiomer of which is very widely distributed in cells and serves as a carrier in a number of enzymatic beta-carboxylation reactions.

Genes annotated directly (1):
- birA (DNA-binding transcriptional repressor/biotin-): enables, IMP PMID:10497026; IMP PMID:11124029; IDA PMID:1409631

Identifier: GO:0009374
Synonyms: vitamin B7 binding; vitamin H binding
Parent terms: is a vitamin binding; is a monocarboxylic acid binding; is a heterocyclic compound binding; is a sulfur compound binding
